JARID2-20075857
Mus musculus, Enrichr library ESCAPE

Study: PMID:20075857
Set type: gene sets from embryonic stem cell studies: binding targets, perturbation responses, interactions and screen hits
Resource: http://www.maayanlab.net/ESCAPE/

Up-regulated or higher (1003):
Dcx, Snord115, Ppp1r26, Myo16, Zic1, Robo1, Lin7a, Dusp8, Fbxl16, Brsk2, Celsr2, Fam234b, Grid2, Cdh2, Ildr2, Crim1, D11BWG0517E, Ube2ql1, Tspan18, A830005M13RIK, Lysmd4, Tmem198, Gria2, Fyn, Cxadr,
Pgap4, Irgq, Zc3h12c, Atxn1, Sez6, Nedd4l, Bcl11a, Cpeb3, Opcml, Smarcd3, Rnd3, Lxn, Mir100hg, Mmd, Tvp23a, Or6b2, Ifna16, Tcerg1l, Clasp1, Armh4, Enho, Rab39b, Fam219a, Tmed4, Cd1d1,
Cfap68, Tmtc4, Krt15, Scrt1, Gpsm1, Pou3f4, Hdac9, Slc24a3, Zbtb20, Gabrb3, Nsmf, Rab11fip2, Mllt3, Il18, Scg3, Gng2, Cacng3, Lingo1, Atp9a, Wsb1, Kif1a, Pcdh10, Scg5, Chst11, Npy,
Meis2, Kcnk9, Npr2, Cbln2, Efr3b, Gphn, Zfp811, Robo2, Tspyl4, Zfp423, Amer2, Prkar1b, Tagln3, Dpp10, Msi1, Cdh13, Tmem170b, Hoxb2, Hoxb3, Cask, Fat4, Lhx5, Gm11149, Ppm1e, Dpysl5,
Rem2, Rab9b, Jarid2, Dusp18, 5730596B20Rik, Tshz1, Kirrel3, Gap43, Zfp768, Zfp821, Kcnk2, Cadm3, Stmn3, Sparcl1, Mthfd2l, Zfp68, Cacnb4, Prox1, Unc5d, Slit1, Meg3, Pik3r3, Nsg2, Zkscan2, Adam11,
C130021I20Rik, Crabp2, Xpr1, Cux2, Snord116, Nova1, Senp7, Foxp2, Scn2a, Mlc1, Lrrc4, Ctbp1, Dusp10, Lhfpl4, Pdp1, Tbc1d9, Nell2, Pcdhb3, Nap1l5, Gad2, Mllt11, Pid1, Cxcr4, St8sia4, Atp1a3,
Septin6, Glra2, Itgb8, Zfp422, Anapc2, Clmp, Tmem145, Igsf9, Pak3, Slc32a1, Stau2, Cd200, Rbfox1, Mkrn3, Fndc5, Serf1, Fam20c, Wscd1, Pcp4, Pogk, Ntrk3, Cacna1g, Hoxb9, Tmx4, Clcn4,
Tdrkh, Tubb3, Hoxa2, Lrp12, Dcc, 0610040B10Rik, Olfm3, Nfib, Nudt11, Tmem130, Dlg4, Nrp1, Vim, Gfra1, Grp, Drgx, Nxph1, Os9, Stxbp1, Gm5815, Hoxb6, Sbk1, Reln, Ano10, Megf9,
Scn3b, Ina, Ncam2, Pde1b, Bcl9, Serpini1, Lamp5, Cdk5r1, Fabp5, Sestd1, Asphd2, Kif5a, Flrt2, Creg2, Wdr13, Ppp3ca, Zfp618, 1700047G07Rik, Or10c1, Ebf1, Cacna2d2, Runx1t1, Vcam1, Ephb2, Sh3bgrl,
Pclo, Cbln1, Rhbdl3, Mn1, Fzd3, Dock3, Ano8, Hecw1, Nr2f2, Gprin1, Gm10830, Dnmt3aos, Cpe, Trp53i11, Dtx4, Ssbp2, Mterf2, Slitrk1, Gm10644, Gpm6a, Crabp1, Insyn2a, H2ac25, Zeb2, Lonrf2,
Satb1, Chgb, Nrxn1, Gabrg2, Leprotl1, Slc29a4, Gdap1l1, Stk32b, Pja1, Brsk1, Rab6b, Or14j2, Syt5, Ccser1, Gm4983, Map3k10, Map2, Gdf10, Arnt2, Plxna2, St8sia3, Pcdhb21, Lrrc55, Nol4, Pnma8a,
Sv2c, Mex3a, Nrsn1, Pantr1, Sostdc1, Plxna4, Ppp6r2, Neurod1, Ppp2r5b, Gm13375, Shd, Sstr1, Rarb, Camk1g, Evx1, Lrp3, Gpc2, Celf4, Cacna2d3, Rundc3b, Spock2, Eya2, Arg2, Lhx1, Gnao1,
Cxxc4, Morn4, Ptprd, Kcnip1, Col14a1, Cd99l2, Nhlh1, Ncam1, Cttnbp2, Vsnl1, Smpd3, Pknox2, Zfp536, Spag9, Elmod1, Ttc3, Ptgr3, Cntfr, Clstn2, Dclk1, Hs3st2, Dpysl2, Jun, Rassf2, Gramd1a,
Auts2, Ndrg4, Adcy2, Kidins220, Klhl35, Hoxc6, Zfp60, Apba1, L1cam, Pcdh7, Zik1, Or6c8, Lrrtm2, Hoxd4, Zc4h2, Mgst1, Vax2, Pcdhb16, Trim29, Pcdhb6, Ip6k2, Ralyl, Ripor2, Sst, Ddr1,
A730035I17Rik, 6330409D20Rik, Flrt1, Pcdhb17, Npas3, Ca10, Pax8, Cacna1b, Mvb12b, Adarb2, Syp, Agap2, Ctnna2, 2610008E11Rik, 9330132A10Rik, St18, Lratd1, Clasp2, Camsap2, Ndn, Rgs4, Gucy1a2, Rtn1, Nrcam, Hspa12a,
Frmd3, Plat, DBC1, Atcay, Ctif, Lmo1, Elavl3, Slc6a1, Srrm4, Lrrn3, Xkr4, Chrnb2, Gm5708, Tmod2, Nr2f1, Vamp2, Ascl1, Klc1, Crmp1, Zfp521, Draxin, Igfbp5, Sgip1, Tceal6, Nes,
Meis3, Actl6b, Kif1b, Znrf1, Lbx1, Top2b, Bicd1, BC051142, Astn1, Mfsd6, Tcf12, Podxl2, Trim36, Parp6, Skor1, Oprl1, Pja2, Plch1, Gjd2, Dnajb5, Rufy3, Pdzrn3, Igf1r, Tcp11l2, Kcnma1,
Akap9, Fbll1, Srgap3, Lrrn1, Sorbs2, Rnf152, Rab3a, B330016D10Rik, Kcnq2, Tmem178, Sorcs3, Nxph4, Tanc2, Zswim5, Frmd5, Grin3a, Mpp3, Mapre2, Mapk8ip2, Septin5, Tmem255a, Snca, Pcsk2, Smarcc2, Cep170,
Ncan, Akap6, Uchl1, Mir9-2hg, Nmnat2, Mapk8ip1, Cdh8, Ncs1, Slc36a4, 4922502B01Rik, Tshz2, Ppfia3, Tmem169, Susd4, Msx3, Rfx3, Bin1, Adgrb2, Dock7, Ppp2r2b, Tmem178b, Rgmb, Haghl, Ralgps1, Dock4,
Rtn2, Nrxn2, Nlgn1, Elavl2, Mast1, Tmem229b-ps, Sncaip, Adgrl3, Dscam, Mpp2, Kif26b, Zfp358, Vezf1, Klhl29, Pax2, Cacna1h, Slc37a4, Gng3, Gdpd2, Smim48, Grm5, Dpysl3, Gm5468, Cnksr2, Aplp1,
Igsf11, Dll1, Pdpn, Kcnmb4, Cadm4, Tubb2b, Jakmip2, Apbb1, Gsx2, Alg2, Cyfip2, Pou3f3, Sema6c, Reep2, Ank2, Asxl3, Snap91, Wdr47, Stox2, Kcnk10, 1700025G04Rik, Dnm1, Trim67, Masp1, St6gal2,
Zeb1, Kif21b, Atat1, Cdh10, Trib2, Epha3, Pcdhb5, Grik5, Dpysl4, Frmd4a, Vopp1, Upk3bl, Cadps, Svop, Acvr2a, Ttc28, Fam78b, Thsd7a, Prkacb, Vmn1r90, Sema4g, Slco5a1, Ptprs, Celf5, Ids,
Nbea, Tsc22d1, Ca11, Atrn, Mark1, GM10047, Ctxn1, Ctnnd2, Hoxd3, Or1m1, Myt1l, Hdgfl3, Lrrc49, Clvs1, Plxna3, Alyref2, Asic4, Phf21b, Cltb, Hoxb7, Stmn4, Upk1b, Arl8a, Lbh, Slc39a6,
Smug1, Tia1, Chn1, Adgrl2, Ntn1, Zswim6, Ppp2r2c, Vxn, Dbx1, Mapre3, Vav3, Dnm3, Ophn1, Asb13, Hoxa4, Sox4, Nfia, Khdrbs2, Zfhx4, Dact1, Sfxn3, Sox9, Hspa4l, Mab21l2, Stradb,
Arhgap33, Syn3, Tfap2b, Setbp1, Slc39a3, Slitrk5, Trim2, Hoxb4, Celsr3, Fgf15, Gabrb2, Dok4, Elavl4, Kif5c, Cirbp, Snx32, Nt5m, Syn2, Zfp354c, Tac1, Neurod6, Mblac2, 9330195I24Rik, LOC100038746, Plagl1,
Cntnap2, Tceal1, Hs6st3, Pcdh19, Gpr162, Usp29, Samd14, Ptprn, Gria4, Pfn2, Gpr156, Pla2g7, Prmt8, Syt11, Lrrc4c, Kcnn1, Nrep, Fstl5, Zfp128, Fign, App, Adgrl1, Dbn1, Serinc1, Zmiz1,
Snap25, Pak5, Faxc, Rnf227, Slc12a5, Gadd45g, Slc8a2, Arhgef4, Mmp24, Panx1, BC031353, Krtap5-2, Rnf122, Pcdhb15, Ttyh3, Gm9224, Scn3a, Pax3, Armcx3, Irs1, Pou4f1, Sh3rf1, Gdap1, Daam1, Vmn2r54,
Lmo4, Wdr6, Prmt2, Edil3, Spock3, Sox11, Skor2, Nptx1, Nav3, Add2, Lfng, Tafa2, Hoxa6, Arhgap20, Zfp711, Sobp, Prkcb, Tmeff2, Ntm, Wbp1, Sez6l, Dbndd1, Hoxb8, Tmem163, Zfp27,
Sorcs1, Cacng2, Grin2b, Dpf1, Nsg1, Cstpp1, Large1, Rbp1, Igsf21, Cdk14, Eno2, Kcnd2, Magee1, Pdzrn4, Ap3b2, Hoxc5, Clip3, Sdc3, Pax6, Celf3, Ttbk2, Dzip1, St7, Tmem80, Cnih2,
Mtcl3, Lrrtm1, BC018242, Inpp4a, Prkar2b, Wnt5a, Tshz3, Sez6l2, Ptbp2, Th, Mapt, Gria1, Evi5l, Gstm7, Bcorl1, Dchs1, Trp53inp2, Erbb4, Slc35f1, Unc79, St8sia2, Pcdh8, Dcn, Zfp329, Rundc3a,
Ifit2, Vat1l, Gabbr1, Marchf4, Foxd2, Lmo2, Igfbpl1, Apba2, Slc1a2, Reep1, Nlgn2, Nfasc, Lgi1, Ptn, Sptbn2, Kif3c, Gpm6b, Nefm, Mmp16, Tubb2a, Tspan13, Nhlh2, Slitrk3, Zmynd11, Hipk2,
Olfm1, Fam171a2, Pafah1b2, Epha5, Fam117b, Zfp764l1, Septin3, Grik3, Cplx1, BC031361, Tram1l1, Atp6v0e2, Kmt2e, Kdm7a, Galntl6, Dner, Galnt14, Erc2, Mab21l1, B3galt1, Pcdhb12, Usp11, Hs3st5, Frmpd3, Rfx4,
Insm1, Rab3c, Pnma8b, Boc, Adcyap1r1, Rbm4b, Akt3, Dll3, Fez1, Nr4a2, ENSMUSG00000074747, Notch1, Iqsec3, Dnajb4, Adcy8, Tfap2a, Pnoc, Ptpn5, Nrn1, Evl, Epha7, Pcdh17, Zfp827, Gnaq, Tox3,
Ulk2, Stxbp5l, Galnt13, Cadm2, Phyhipl, Stmn2, Amy1, Ebf2, Sema6d, Ache, Tbc1d30, Nrxn3, Zcchc18, Bex2, Agap1, Slc22a17, Dach1, Lrch2, Gprasp2, Tnik, Btg1, Zswim4, Lrp1, Adgrg1, Grina,
Nicol1, Apcdd1, Tceal3, Esrrg, Cacng4, Psrs2, Usp20, Mdga2, Rnasel, Dzank1, Fam171b, Csrnp3, Chd3, Pou3f2, Ank3, Gm16496, Asic1, Sall3, Fgf12, Npdc1, Arhgef9, Syt4, Gdi1, Gsk3b, Plxnc1,
Plcb1, B3gat1, Slc6a5, Dnaaf9, Mex3b, Crb1, Dand5, Ednrb, Rgs8, B3gat2, Thra, C1ql4, Fam131b, Zfp503, Sema3a, Cntn2, Spock1, Adcy5, Nrbp2, Ttc9b, Cd24a, Napb, Nicn1, Uncx, Plekha6,
Gpr21, Wnk2, Unc13a, Chrna4, Mapk10, Hoxc4, Mturn, Mamld1, Zfp558, Sh3bp2, Nppc, Grm3, Timp2, Trim9, Meis1, Slc8a1, Zfp606, Iglon5, Rgs2, Nfix, Lrrtm3, 9430053O09Rik, Sstr2, Srr, Rny3,
Narf, Pcdhb2, Ppfia2, Stx1b, Ntrk2, 2510009E07Rik, Syt1, Lmo3, Pkia, Glra1, Fnbp1l, Dclk2, Acap3, Wdr17, Sv2a, Cacfd1, Ajap1, Map6, Lix1l, AF529169, Gabra3, Rab33a, Bach2, Pcdhb19, Kif21a,
Ceacam23, Atrnl1, Adgrb3, Mcf2l, Abcd2, Grik2, Bhlhe22, Ckb, Eid1, Tcaf1, Chl1, Pgm2l1, Trafd1, Ttll1, Slitrk6, Cntn1, Hoxb5, Mgat5b, Cacna2d1, Ss18l1, Sv2b, Id4, Rnd2, Insr, Fgfr3,
Ube2d1, Fmn2, Disp2, Nnat, Pcdh9, Eef1a2, Ebf4, Tmem132a, Pbx3, Trim46, Alcam, Matcap1, Gad1, Marcks, Adamtsl1, Robo3, Gpr161, Madd, Lypd1, Syn1, Nap1l2, Vash2, Cplx2, Hoxa5, Slc17a6,
H2bc27, Pcdhb10, Map1b

Down-regulated or lower (1107):
Dlc1, Mageb16-ps1, Gm13886, Tyms, Mmp25, Magea9, Uchl5, B4galnt3, Gemin5, Zfp36l2, Ndufb11b, Scarb1, Ttc27, Lgr4, Scpep1, Ndrg1, Agpat2, Rec114, Plp2, Fbxo5, Slc17a9, Tst, Ddx18, Gcnt1, Nlrc4,
Adgrf5, Rad1, Xrcc6, Naa50, Dmrt1, Snap23, Thg1l, Pramel53, Rigi, Manba, Gjb2, Nol10, Spc24, Rpa1, Nudcd2, Apob, Kif23, Atp13a3, Zfp986, Ppfibp1, Tuba4a, Pkn2, Atf7ip2, Haus1, Kntc1,
Nfatc2ip, Actn1, Zfp980, Smc1b, Exosc5, Tns4, B4galt6, Arhgef3, Dbf4, Ctsc, Mki67, Akr1b8, Dlgap5, Ercc6l, Ing5, Cubn, Mybl2, Exoc3l, Cenpk, Polr1a, Gabpa, Serpinb9g, Zfp808, Nsun2, Mif4gd,
Hspg2, Flnb, Uhrf1, Mdn1, Nt5dc1, Urb2, Mchm2, Otud4, Ca2, Riox2, Arhgdib, Clgn, Kif20b, Mpp1, Snx5, Nom1, Snora70, Cbr3, Incenp, Alyreffm3, Znf41-ps, LOC620639, Prc1, Ermp1, Prtg, Dppa5a,
Pdk4, Ddx20, Dscc1, Ppfibp2, Suz12, Pdgfra, Pde8a, Naf1, Suclg2, Rex2, Gas2l3, Odc1, Cenpi, Msto1, Tdh, Mettl1, Ifitm2, Gjb3, Ncapg2, Anxa7, Mylpf, Cyb5r1, Bin2, Eddm13, Klf9,
Kif4, H2ac20, Rnf213, Frrs1, Dsg2, Utp14a, Iars2, Il17rd, Herc4, Ucp2, Tfcp2l1, Cldn4, Serpinb6a, B4galt1, Pnma5, Zfp345, Etfbkmt, Mael, Ska1, Cth, Arhgap19, Adgre5, Trim59, Abcc4, Tbx3,
Pa2g4, Ddias, Parp12, Bclaf3, Dusp6, Trim13, Gm6517, Asns, Rrp15, Klf5, Slc19a2, Smad7, Cdh5, L2hgdh, Sgk3, Klhl13, Spint1, Tor3a, Cebpz, Bub1b, Sh3bgrl2, Arap2, Lgals9, Rps27l, Etv5,
Ctsh, Dnajc13, Phf20, Tpbpa, Snord96a, Itpk1, Myo10, Alg13, Mreg, Cripto, Ttc39b, Timcc, BC027231, Gk5, Gls2, Pecr, Zc3hav1, Kif18a, Plet1, Ndc80, Cdc6, Gm5393, Serpinb9f, Eif5a, Otud1,
Ppm1j, Sephs2, Gen1, Ca12, Senp3, Slc75a1, Stil, Dimt1, Rpl39l, Spp1, Cdyl2, Cep55, Aldh9a1, Olr1, Ddx10, Cd9, Alg6, Ehd4, Cks1b, Zfp982, Gm614, Klf2, Ide, AI747699, Lap3,
Tnfrsf10b, Rbm47, Impdh2, Serpina1c, Hspb8, Carnmt1, Zcchc10, Tex10, Dohh, Ska3, Ddx11, Msantd5f1, Tex13b, Capsl, Sgo2a, As3mt, Tfam, Pnpt1, Snord82, Rpp40, Myo1e, Slc7a5, Gm6640, Ptgr1, Ctbs,
Rbpms, Cep85, Rad54l, Rrm2, Snord73b, Cmtm6, LOC280487, Timp1, Hormad1, Grb7, Rybp, Mis18a, Pwwp3b, Ddx21, Magec2, Pgap6, Gm15772, Tns3, Ppat, Gm9081, Zfp819, Exosc8, Lrp2, Morc1, Hspbap1,
Gdf3, Nid2, Pcna, Wee1, Pltp, Trim12c, Rrs1, Gm15542, Zfp991, Renbp, Ly75, Samhd1, Kif15, Aff1, Slc35f2, Pnp, Fn1, Tnfsfm13, Fpgs, Cd38, Zfp52, Gadd45b, Rarg, Spry2, Net1,
Cphx1, Zfp985, Dsc2, Diaph1, Nr5a2, Tpd52, E2f8, Apoe, Hadh, Nodal, Triml2, Exosc2, Cpsf4l, Dock6, Srfbp1, Pramel39-ps, Pmaip1, Or2b4, Calcoco2, Gm15653, Ect2, Pcgf5, Npl, Jade3, Ube2t,
Gemin6, Prps2, Lig1, Mrps18b, Pnp2, Upp1, Mctp2, Heatr1, Ctnnal1, Notum, Zfp185, 2610318N02Rik, Zfp809, Serpinb6b, Xrcc5, Ttf2, Gm11545, Aim2, Tmem64, Ifi30, Spz1, Ola1, AF362573, Pla2g1b, Taf5,
Fancd2, Shmt1, Acp6, Pou6f1, Adk, Zfp640, Npm3, Avpi1, Meioc, Serpinb6c, Epcam, Slc40a1, Crlf3, Pcgf6, Tcf7, Trim71, Bcat1, Tfec, Smtnl2, Aurka, Ddx39a, Gas5, Tex11, Cpn1, Cks2,
Gadd45a, Ccnd3, Kank3, Yap1, Syce1, Mthfd1, Polr1f, Laptm5, Myrf, Irgm1, Syde2, Afg2a, Rad18, Morc3, Stx3, Zfp442, Eif2ak2, Mtr, Snhg1, Zc3h8, Tsr1, Foxq1, Bckdhb, BC021614, Pecam1,
BC048355, BC016495, Slc27a2, Ccdc138, Lrrc34, Itga6, Nabp1, Fanci, Trpm7, Mmrn2, Ccnb2, Zwilch, Ap1s3, Slc1a5, Lcp1, Gm10336, Fkbp9, Prkci, Eif5al3-ps, Bnc2, Ca4, Msh6, Cyba, Zfp568, Orc5,
Usp17la, Ung, Gm7730, Sec24d, Cfap20dc, Folr1, Arhgap11a, Plekha2, GM9352, Prrg4, Dctpp1, Map7, Gm5301, Depdc1a, Or5p5c-ps1, Esrp1, Slc7a3, D10627, Pygl, Aqp3, Cyp2b23, Rad51, Nup62cl, Noc3l, Echdc2,
Crip1, F11r, Pcsk6, Ltv1, Akr1b1, Slc15a1, B3gnt2, Cyp26a1, Glt1d1, Fen1, Mad2l1, Mtdh, Zswim7, Septin1, Acot13, Dnmt3l, Fancb, Lrrc2, Galm, Serpine1, Ccdc68, Zfp953, Mta3, Ilrun, Tcea3,
Col18a1, Zic3, Dusp9, Dkc1, Abcg2, Tmem45a, Chd1l, Zfp518a, Vangl1, Wdr43, Atp11b, Smc4, Pola1, Gldc, Kif22, Plac1, Prl6a1, Nup107, Plbd1, Aurkc, Utf1, Bdkrb1, Fam111a, Pkp2, Gm4782,
Sct, Atf1-ps, Crtap, Gsta4, Nostrin, Cenpm, Tjp2, Rpl10l, Pdlim1, Gnpnat1, B230307C23Rik, Myh9, Ddx4, Dab2, Tbc1d31, Hmbs, Styxl2, Snord87, Tmem254, Snord52, Spdl1, Spag5, Chaf1b, Ell2, Dctd,
Nfe2l2, Gstp2, Cenph, Agtrap, Nek2, Gm8834, Plac8, Bccip, Tfpi, Mtrr, Etl4, Mtfr2, Kcnk5, Dpy19l1, Mycbp, Yif1b, Inpp5d, Serpinb9b, Dna2, Prl2b1, Ly6e, Lyn, Acot10, Ammecr1, Ccnb1,
Zfp975, Cdc45, Zfp593, Utp4, Chek1, Zdbf2, Gga2, Morc4, Pole2, Lyar, Itm2a, Bcar3, Wdr76, Shc1, Gfpt2, Rhox6, Trp53, Ptpn6, Cd164, Asf1b, Ranbp17, Swap70, Myadm, Lef1, Brca1,
Slc39a4, Apela, Luzp4, Mcm4, Pno1, Haus6, Psma8, Akip1, Slc30a2, BC055324, Prdx1, Hspd1-ps3, Cobl, Rps4l-ps, Ass1, Pir, Atad2, Bhlhe41, Dkkl1, Arid3b, Ctsj, Sycp3, Six4, Tars1, Oip5,
Platr25, Cenpn, Nit2, Slco4c1, Exo1, Kctd9, Taf7, Orc2, Dcaf4, Gm6712, 1700001L05Rik, Rcl1, Has2, Chtf18, Zmym1, Hmox1, Dennd2c, Igf2bp1, Rab27a, Hck, Espl1, Mgarp, Nqo1, Utp20, Gtse1,
Hsf2bp, Mphosph10, Mpv17, Cip2a, Tdrp, Knl1, Amot, Shcbp1, Cdv3, Tet1, Map7d3, Atad5, Uap1l1, Rangrf, Arpc1b, Pvt1, Kdm4c, Zfp987, Stk31, Zfp97, Mt1, Mcm10, Slc25a32, Irf1, Prdm5,
Ca13, Lbr, Hmces, Stra8, Tex14, Tmem54, AU018091, Kif11, Triml1, Zfp296, Rbpms2, Etv1, Taf4b, Cdca2, Plcg2, GM9350, Lefty2, Rrp9, Zfp459, Zscan4c, Zyg11a, Rnf125, Gpa33, Nip7, Ostf1,
Tonsl, Zfp600, Ajuba, Ripply1, Man2a1, Gart, Timm8a1, Slc16a1, Scd1, Hacd2, Prl7b1, Pttg1, Soat2, Gm15529, Plin3, Mcph1, Lgals2, Nxf7, Gm5686, Terf1, Fancm, Fignl1, F2rl1, Arhgap10, Cd2ap,
Llgl2, Stag3, Fgf5, Btnl7-ps, Tmbim1, Rad54b, Helb, Eif1ad7, Tipin, Sgk1, Snord1c, Serpinb9d, Wdr36, Mnd1, Cdca5, Prl2c1, C330024D21Rik, Gclm, Khsrp, Phlda2, Castor1, Pfas, Gm13040, Dnajc21, Myof,
Zfp931, Trim6, Nufip2, Tle4, Cdk2, Bub1, Rnf17, G2e3, Eme1, Pnldc1, Aldh2, Gpn3, 1700084J12Rik, Prelid2, Anln, Hsd17b11, Got1l1, Gm14403, Dnmt3b, Actn4, Fmr1nb, Umps, Wdr46, Usp28, Hhex,
Tcl1, LOC100044854, Srgn, Ccnf, Mep1b, Fetub, Lrif1, Bcat2, Taf7l, Psrc1, Cenpe, Rrp1b, Esco2, Aard, Btg3, H2ac15, Gpbp1l1, Slc44a1, Nup160, Lactb2, Mcm5, Dppa2, Rad17, Etv4, Tbrg1,
Stk26, Ftsj3, Gstp1, Pprc1, Zfp997, Tdpoz3, Sdc4, Fam81a, Psg29, Eomes, Arhgap29, Xpo4, Adam23, Polr3g, Atic, Eng, Zscan10, Smc2, Galnt6, Itga5, Ncoa3, Srm, Nmd3, Dazl, Tmem97,
Enpp3, Elf3, Pou5f1, Piezo1, Iqgap1, Akr1b10, BC061212, Obox4-ps27, Cenpf, Gss, Orc1, Pstpip2, Mov10, Capg, Mybbp1a, Gsr, Tomm5, H2ac1, Snx2, Diaph3, Htra1, Pramel31, Usp44, Gstm3, Pola2,
Ccnb1ip1, Fam169a, Sgo1, Ccne1, Mrps27, Tfap2c, Capn1, Tdpoz4, Mtnr1b, Gnpda1, Dpp4, Naa16, Wdr75, Cul4b, Ptcd3, Phf11d, Dse, Nat10, Apobec3, Foxh1, Etf1, Erf, Eif2s2, Mbnl3, Bms1, GM10527,
Rest, Hells, Rpp25, Rdm1, Snx7, Mapkapk3, Sesn2, Zfp979, Dis3, Esrrb, Raet1d, Otx2, Rps2-ps4, Trip13, Zfp976, Eda2r, Gm10770, Piga, Ttk, Map3k5, Dbmc1, Lefty1, Srpra, Kif20a, Tsen15,
Slc29a1, Fkbp6, Aaas, Rhpn2, Hspb1, Rps6ka1, Uba6, Gca, Rnf128, Glud1, Gm10785, Slc38a4, Mtf2, Fancl, Mga, Tdrd12, Hat1, Rhox9, Zfp951, Ticrr, Pik3cb, Tcof1, Sohlh2, L1td1, Nop58,
Pcbd1, Trap1a, Rpl37, Dtymk, Ddx43, Tmem92, Pramel13, Prl7d1, Kat2b, Resf1, Cenpu, Gm6762, Cyct, Pmf1, Bora, Chchd4, Rfc1, Polr1b, Dtl, L3mbtl2, Slc7a7, Ifrd2, Stard8, Pipox, Slc66a3,
Fbxo15, Ooep, Mrpl45, AA684185, Nup43, Rpl19-ps9, Ak2, Liph, Ldoc1, Pole, Chek2, Zfp944, Fabp3, Fxyd1, Prex2, Obox6, Gtsf1l, Rabggtb, Pop1, Cd68, Eif4ebp1, Gm10351, Hmgn5, Plk4, Nr0b1,
Ndufaf6, Hexb, Hmmr, Cox7a1, Ptpn3, Cdt1, Snx3, Hspe1, Dmrtc1b, 8030474K03Rik, Brca2, Mcm6, Top2a, Slc25a40, GM10526, Ephx2, Ybx3, Gstm1, Pramel19, Dppa4, Eogt, Nrk, Alpl, Cgnl1, Zfp874b,
Uba1y, Melk, Gins1, Mettl28, Gpd2, Cyp2d11, Lypla1, P2rx4, Wapl, Cep192, Crxos, Wdr12, Bmp4, Mastl, C330022B21Rik, Zfp36l3, Setx, Brix1, Nol11, Slc9b1, Nol8, 4930447C04Rik, Shmt2, Prl4a1, Lgals1,
Elovl7, Syt9, Txlng, Acy1, Ccdc18, Csrnp1, C79407, Six1, Nop2, Dock5, Aqp8, Slc25a13, Vamp8, Eif1ad15, Nanog, Usp1, Kif18b, Vmn1r181, Mpzl2, Impa2, Rps7-ps2, Ahcy, Nampt, Hnf1b, Slc16a6,
Cgct, AU015836, Ppp2r5a, Ebp, Gstm2, Utrn, Parpbp, Anxa4, Slc2a3, Tpx2, Me2, Mak16, Abcb1b, Snora65, Abraxas1, Taf1d, Krt18, Lima1, Ano9, Mms22l, Arhgef6, Diaph2, Ncapg, Epha2, Tcfl5,
Sfmbt2, Prim1, Ccne2, Sall4, Depdc7, Zfp217, Bag3, Serpinb9e, Ly6a, Ddc, Sirt1, Parp14, Spry4, Pvr, D1Pas1, Tesk2, Cib1, Zfp42, Dock1, Hvcn1, Mcm3, Ca3, Tgif1, Rad50, Ifitm3,
Atl3, Prl2c5, Anxa5, LOC641170, Mme, Jade1, Dhfr, Msh2, Gnl3, Ifitm1, Trim25, Dancr, Mcf2, Stat4, Ubash3a, Pabir2, Sdad1, Mre11a, Fgf4, Gtf2e2, Sox5it, Larp4, Hbegf, Zfp992, Cdc25a,
BC080695, Clic6, Erbb3, Cox17, Anxa11
